negative regulation of glucose catabolic process to lactate via pyruvate
Homo sapiens, miEAA, miRPathDB GO Biological process mature

microRNAs (4):
- hsa-miR-19a-3p
- hsa-miR-30c-5p
- hsa-miR-34a-5p
- hsa-miR-605-5p
